Gene set: PMC3919687 F5
Species: Homo sapiens
Database: Enrichr library PFOCR Pathways 2023
Study: PMC3919687
Set type: genes read from a pathway figure of a published paper
Resource: https://pfocr.wikipathways.org/

Genes (13):
APC, AXIN1, CD4, CREBBP, DKKL1, GSK3B, LEF1, LRP5, LRP6, MARK2, SMO, TCF7, WNT10A
